Organism: Homo sapiens
Source: DSigDB
Evidence: PubChem bioassay activity

Targets (2):
- AHR (aryl hydrocarbon receptor)
- MRGPRX1 (MAS related GPR family member X1)

Compound: Isoimperatorin
